PYROXD1 (Homo sapiens): relations recorded in curated interaction databases

PYROXD1 interacts with APP (BioGRID) [PMID 21832049]; CFTR (IntAct) [PMID 35156780]; DHX16 (BioGRID) [PMID 22939629]; FDXR (BioGRID) [PMID 26344197]; HNF4A (BIND) [PMID 14988562]; ILF2 (BioGRID) [PMID 22939629]; ILF3 (BioGRID) [PMID 22939629]; LSM2 (BioGRID) [PMID 22939629]; LSM4 (BioGRID) [PMID 22939629]; NIPSNAP2 (IntAct/BioGRID) [PMID 30021884]; PRKN (BioGRID) [PMID 35256949]; UPRT (IntAct/BioGRID/HPRD) [PMID 16189514, 21516116, 25416956, 31515488, 32296183].